Organism: Drosophila melanogaster
Source: Gene Ontology annotations
Aspect: molecular function
Evidence codes: IBA biological aspect of ancestor; IC inferred by curator; IEA electronic annotation; IMP mutant phenotype; ISS sequence or structural similarity; NAS non-traceable author statement

Genes annotated directly (18):
- EMC1: contributes to, IMP (has input fan; part of tail-anchored membrane protein insertion into ER membrane) PMID:34918864; IBA
- EMC2B: contributes to, IBA
- EMC2A: contributes to, IBA
- EMC5: contributes to, IMP (has input fan; part of tail-anchored membrane protein insertion into ER membrane) PMID:34918864; IBA
- EMC8-9: contributes to, IMP (has input fan; part of tail-anchored membrane protein insertion into ER membrane) PMID:34918864; ISS; IBA
- EMC4: contributes to, IMP (has input fan; part of tail-anchored membrane protein insertion into ER membrane) PMID:34918864
- Mtch (Mitochondrial carrier homolog 1): enables, IMP (has input zuc; part of protein insertion into mitochondrial outer membrane; has input hid; part of protein insertion into mitochondrial outer membrane; has input BNIP3) PMID:41576035
- EMC3: contributes to, IMP (has input Xport-A; part of tail-anchored membrane protein insertion into ER membrane; has input fan; part of tail-anchored membrane protein insertion into ER membrane) PMID:34918864; IBA
- CG4942 (uncharacterized protein): enables, IEA; ISS; IBA
- Tim17b: enables, ISS
- OXA1L: enables, IEA; ISS; IBA
- EMC6: contributes to, IMP (has input fan; part of tail-anchored membrane protein insertion into ER membrane) PMID:34918864; IBA
- CG10920 (uncharacterized protein): enables, ISS
- EMC10: contributes to, IBA
- Tim23: enables, IC (part of TOM-TIM23-SORT-mediated protein insertion into the mitochondrial inner membrane)
- EMC7: contributes to, IMP (has input fan; part of tail-anchored membrane protein insertion into ER membrane) PMID:34918864
- CG31229 (uncharacterized protein): enables, ISS (has input CG31229)
- CG7639 (uncharacterized protein): enables, ISS

Complexes and other annotated entities (2):
- Endoplasmic reticulum membrane complex, EMC2B variant: enables, NAS PMID:31263175
- Endoplasmic reticulum membrane complex, EMC2A variant: enables, NAS PMID:31263175

GO term: membrane insertase activity
Binds transmembrane domain-containing proteins and mediates their integration into a membrane.
Identifier: GO:0032977
Parent terms: is a protein carrier activity
